Gene set: GOBP_POSITIVE_REGULATION_OF_PROTEIN_LOCALIZATION_TO_LYSOSOME
Species: Mus musculus
Database: MSigDB 2026.2.Mm, GO biological process
Description: positive regulation of protein localization to lysosome
Exact source: GO:0150032

Members (6):
- Gpr137b (G protein-coupled receptor 137B)
- Lamtor1 (late endosomal/lysosomal adaptor, MAPK and MTOR activator 1)
- Zdhhc3 (zinc finger, DHHC domain containing 3)
- Meak7 (MTOR associated protein, eak-7 homolog)
- Ube3a (ubiquitin protein ligase E3A)
- Nmt1 (N-myristoyltransferase 1)
